# EPLC-272H

Organism: Homo sapiens
Source: Harmonizome dataset GDSC Cell Line Gene Expression Profiles
Set type: cell line
Association: gene-cell line associations by differential expression of gene across cell lines
Measurement: gene expression by microarray

disease: carcinoma, epidermoid (Cell Line Ontology, CLO_0002942)

High expression (119):
PMPCB, MAGOH, POP7, MAP3K20, TXNDC9, PTHLH, RAD51, KRT6B, UBE3B, ORC5, RNF121, POLR2J, IL36G, IGHMBP2, S100A7, POLD3, NADSYN1, MTERF1, NUP37, FOXI1, PPP4R1, PSMC2, IL1B, RHCG, SMURF1,
PDAP1, NUMA1, ZKSCAN5, WFDC2, DNAJC2, PITPNB, STIL, PPIF, COL17A1, CAP1, SLC25A13, ADRB2, TP53TG1, CCL2, CLASP1, IL1A, SRI, FTSJ1, ANO1, PEX26, IL24, APOBEC3B, SAV1, KRT34, FST,
CXCL1, CDC45, MRM2, NRG1, MMP10, HCG4, PTCD1, CNTNAP3B, ACOT9, UFD1, INHBA, CROT, EIF4H, KLHL7, IFT22, CXCL6, MICALL1, SLC2A9, HCCS, GAL, KCNJ15, CYP1A1, SPAG1, TK1, GNB2,
CTTN, COPS6, MCM7, ZMPSTE24, CPSF4, RLF, EBNA1BP2, SDHAF3, ZNF394, ARPC1A, AURKA, FMO3, NPTX2, OIP5, CHAF1A, GSK3B, S100A12, ATP5MF, LIF, S100A9, SLC25A17, CEP55, MED27, SPRR2B, SPC25,
GEMIN4, LIMK2, MAP3K9, LCN1, ZNF3, DBF4, S100A8, VPS50, CDC23, SPRR1B, ARTN, PPP4R4, CPT1A, THBS1, UNC50, SAA4, AKAP9, SHANK2, FADD

Low expression (309):
TMEM11, NPR2, NBEA, DHRS7B, NSUN6, MEF2C, KIR3DL2, GPR3, THYN1, PCDHA5, SOS1, EDNRB, KLRA1P, EPHB6, ROCK1, USP22, MICOS10P1, POLR3G, SNHG14, FAABTP, HS2ST1, RAB33A, OR2F2, LONRF3, CYP2R1,
RAD50, MYCNOS, TMEM176B, GRIA1, ABO, LOC284244, HRG, RPRD1A, BTBD8, SPOCK2, CHRNB3, DIAPH2-AS1, TRAPPC8, TRPV1, DIXDC1, DIAPH2, FUZ, ALDH8A1, MINAR1, THAP9, CCL23, CR2, H3C4, SH3GL2, CSN3,
ZNF480, PLA2G5, SFTPC, LGALS4, RETN, MST1, IL5, RARRES2, SLC28A1, ABCC2, OR10H3, MPP2, ADAMTSL3, SERPINI1, C2CD2L, APOB, ZMYM4, ATRNL1, CEACAM4, HAND1, SGCD, RASA3, HSD3B1, CD28, NARS1,
CRB1, ZNF529, KLF12, MXRA8, LAMA2, COL4A4, JAM2, FCER2, PAFAH2, SMAD2, UTRN, AFF4, GNA13, TMX4, ASMT, TNNI3K, GTF3A, MINDY2, RASA1, NRGN, FOXN2, PTPRT, MAN1A2, CCNI, PLP1,
ITGA4, SLC49A3, RBBP9, NECTIN3, LGR5, ZNF271P, DCP1A, GPR85, PRR4, CHN2, GRM1, PHOX2B, PCDH7, VTN, PDGFRB, USP2, NLGN4Y, ZNF674, POU6F2, CXXC4, FTL, AR, TAF9B, MDM4, CACNB2,
CSPG4, HTR3B, KIN, OR10H2, PCDHGA11, UBQLN3, NOVA2, TDRD12, TLK2, AMPD1, DNASE2B, PRELP, CDK13, IFT38, OR2H2, PPP2R1A, ZNF236, ADAM7, MXD4, NR2E3, ZNF407, SALL1, PRB4, ELP6, DBH,
COL8A2, PUM2, ATP9B, ZNF638, SOHLH2, FOXC2, GABRA1, MAP3K1, SDC2, CABP2, APOH, EVX1, ADGRG3, REPIN1, ADGRV1, TBC1D5, GIPR, DNAH2, CLCN6, TRPC4, LOC644450, CRYGA, EGLN2, SCN5A, ACRV1,
OPRL1, TSPAN12, CRYAB, RAB11FIP3, CDH11, PLA2G2E, CYP2U1, ETV2, PIPOX, MPPED2, WASF1, CCR6, ZNF711, KCNIP2, IGFBP5, ALPI, HTR5A, LRRC15, UGT8, CALCRL, GP5, TYR, DNAH17, ST8SIA2, LOC399491,
PREPL, BMP3, GALNT1, MRAS, SMPDL3B, ICA1, GSTM2, CD53, MS4A4A, MLLT10, SLC35E2A, ZNF343, DENND4C, CXCR6, CYP2C18, MC3R, ATP5F1C, RNGTT, ADAMTS12, PDE6D, R3HDM2, RIMBP2, MGAT5, GNAT2, KLHL3,
GRIK1, SYT13, KCNE5, ITGA7, ERICH1, ZEB2, CD68, ATP5F1A, FGF17, WIF1, E2F6, CD37, IFT140, WDR7, SLCO4C1, SHPRH, RGS4, DLX6, ARHGEF6, PRDM12, KCNJ16, OMP, RBBP8, CYP19A1, TOP2B,
PI15, ITGB3, OR2B6, LILRP2, IGFBP2, TNP1, ABCC8, NEUROG1, CREM, TUBB1, SEZ6L, ADGRL2, MAL, PEX5L, HDAC11, CELA2B, NAT2, TRMT1, HERC4, FAM30A, DCAF10, ANXA13, CDK5RAP3, LTC4S, CD207,
RABEP2, AVL9, FCN3, CMKLR2, AXIN1, C1QTNF3, ARHGEF26, CAPN7, PPARG, LUC7L2, KIAA1217, SYF2, USP34, AZI2, GPR37, WNK1, CAB39L, KIAA1614, ZKSCAN8, MAPRE2, HAND2-AS1, IL3, LAMC3, BTNL3, TREX1,
CHD9, SLITRK5, TRPM1, PKDREJ, PPY, PDZD7, TRPC1, MEF2A, MEPE
